# Senior Loken Syndrome

Organism: Homo sapiens
Source: Enrichr library Rare Diseases GeneRIF Gene Lists
Set type: genes associated with a disease
Resource: https://www.ncbi.nlm.nih.gov/gene/about-generif

Genes (21):
XPNPEP3, RPGRIP1L, RPGR, AHI1, WDR19, INVS, MKS1, TMEM67, NPHP1, IQCB1, GLIS2, CC2D2A, ARL13B, NPHP4, RPGRIP1, NPHP3, TTC21B, NEK8, TMEM216, INPP5E, CEP290
